Organism: Homo sapiens
Source: miEAA, GO Annotations indirect mature

microRNAs (29):
hsa-miR-335-5p, hsa-miR-30e-5p, hsa-miR-181d-5p, hsa-miR-542-3p, hsa-miR-181b-5p, hsa-miR-186-5p, hsa-miR-6884-5p, hsa-miR-4504, hsa-miR-205-5p, hsa-miR-30a-5p, hsa-miR-485-5p, hsa-miR-4632-3p, hsa-miR-181a-5p, hsa-miR-26b-5p, hsa-miR-181c-5p, hsa-miR-30d-5p, hsa-miR-340-5p, hsa-miR-7974, hsa-miR-30c-5p, hsa-miR-375-3p, hsa-miR-27b-3p, hsa-miR-6077, hsa-miR-27a-3p, hsa-miR-4707-3p, hsa-miR-193b-3p,
hsa-miR-193a-3p, hsa-miR-7108-3p, hsa-miR-30b-5p, hsa-miR-4783-3p

microRNA set: 1-alkenylglycerophosphocholine O-acyltransferase activity (GO:0047159)
